Gene list: voltage-gated ion channel activity (GO:0005244)
Species: Drosophila melanogaster
Database: FlyEnrichr library GO Molecular Function 2018
Set type: genes annotated to a Gene Ontology molecular function

Genes (13):
eag, Elk, GPHR, KCNQ, NaCP60E, Nmdar1, Nmdar2, porin, Porin2, sei, Sh, Shaw, Shawl
